# SF295

Organism: Homo sapiens
Source: Harmonizome dataset GDSC Cell Line Gene Expression Profiles
Set type: cell line
Association: gene-cell line associations by differential expression of gene across cell lines
Measurement: gene expression by microarray

High expression (147):
- ELSPBP1 (epididymal sperm binding protein 1)
- SOSTDC1 (sclerostin domain containing 1)
- MASP1 (MBL associated serine protease 1)
- KRT84 (keratin 84)
- PELO (pelota mRNA surveillance and ribosome rescue factor)
- PDE5A (phosphodiesterase 5A)
- GOSR2 (golgi SNAP receptor complex member 2)
- USP46 (ubiquitin specific peptidase 46)
- CH25H (cholesterol 25-hydroxylase)
- SEMA3D (semaphorin 3D)
- PEX12 (peroxisomal biogenesis factor 12)
- TSLIG3A (tRNA splicing ligase complex subunit 3A)
- MMP3 (matrix metallopeptidase 3)
- MOCS2 (molybdenum cofactor synthesis 2)
- TOR1B (torsin family 1 member B)
- ANGPT1 (angiopoietin 1)
- NAGLU (N-acetyl-alpha-glucosaminidase)
- EML1 (EMAP like 1)
- NEO1 (neogenin 1)
- FOXF1 (forkhead box F1)
- HSPA13 (heat shock protein family A (Hsp70) member 13)
- SOD3 (superoxide dismutase 3)
- HERC3 (HECT and RLD domain containing E3 ubiquitin protein ligase 3)
- TP53TG1 (TP53 target 1)
- ITGA8 (integrin subunit alpha 8)
- AGGF1 (angiogenic factor with G-patch and FHA domains 1)
- GLT8D1 (glycosyltransferase 8 domain containing 1)
- SLC30A5 (solute carrier family 30 member 5)
- LAMB1 (laminin subunit beta 1)
- FOXF2 (forkhead box F2)
- TPST1 (tyrosylprotein sulfotransferase 1)
- SDF2 (stromal cell derived factor 2)
- IL7 (interleukin 7)
- PLN (phospholamban)
- POU6F1 (POU class 6 homeobox 1)
- DCAKD (dephospho-CoA kinase domain containing)
- NR1D2 (nuclear receptor subfamily 1 group D member 2)
- ANKRA2 (ankyrin repeat family A member 2)
- RAB23 (RAB23, member RAS oncogene family)
- THRA (thyroid hormone receptor alpha)
- BSG (basigin (Ok blood group))
- PTGFR (prostaglandin F receptor)
- SLC35D1 (solute carrier family 35 member D1)
- PLPP1 (phospholipid phosphatase 1)
- YIPF5 (Yip1 domain family member 5)
- SALL1 (spalt like transcription factor 1)
- SLC16A4 (solute carrier family 16 member 4)
- ABCB4 (ATP binding cassette subfamily B member 4)
- GNAI1 (G protein subunit alpha i1)
- LAMA4 (laminin subunit alpha 4)
- ADCY9 (adenylate cyclase 9)
- FGF1 (fibroblast growth factor 1)
- IFT20 (intraflagellar transport 20)
- OSGIN2 (oxidative stress induced growth inhibitor family member 2)
- TNFRSF11B (TNF receptor superfamily member 11b)
- STAM2 (signal transducing adaptor molecule 2)
- PIGF (phosphatidylinositol glycan anchor biosynthesis class F)
- UGGT2 (UDP-glucose glycoprotein glucosyltransferase 2)
- UNC50 (unc-50 inner nuclear membrane RNA binding protein)
- SH3BGR (SH3 domain binding glutamate rich protein)
- PIEZO2 (piezo type mechanosensitive ion channel component 2)
- PITPNA (phosphatidylinositol transfer protein alpha)
- APC (APC regulator of Wnt signaling pathway)
- RWDD3 (RWD domain containing 3)
- MYLK (myosin light chain kinase)
- RPS6KB1 (ribosomal protein S6 kinase B1)
- TRIM23 (tripartite motif containing 23)
- PDGFD (platelet derived growth factor D)
- DNASE2 (deoxyribonuclease 2, lysosomal)
- CTSO (cathepsin O)
- SLN (sarcolipin)
- EXOC1 (exocyst complex component 1)
- DYNC1LI2 (dynein cytoplasmic 1 light intermediate chain 2)
- BMP2 (bone morphogenetic protein 2)
- ULK1 (unc-51 like autophagy activating kinase 1)
- BPGM (bisphosphoglycerate mutase)
- DIXDC1 (DIX domain containing 1)
- PCYOX1 (prenylcysteine oxidase 1)
- LRRN3 (leucine rich repeat neuronal 3)
- CLEC1A (C-type lectin domain family 1 member A)
- MBD5 (methyl-CpG binding domain protein 5)
- ETFDH (electron transfer flavoprotein dehydrogenase)
- FRY (FRY microtubule binding protein)
- IQCK (IQ motif containing K)
- ABCC4 (ATP binding cassette subfamily C member 4 (PEL blood group))
- PITX2 (paired like homeodomain 2)
- PLA2G4C (phospholipase A2 group IVC)
- GABARAPL1 (GABA type A receptor associated protein like 1)
- RASGRP3 (RAS guanyl releasing protein 3)
- DHX29 (DExH-box helicase 29)
- RABGEF1 (RAB guanine nucleotide exchange factor 1)
- DAPK3 (death associated protein kinase 3)
- HTR2A (5-hydroxytryptamine receptor 2A)
- ZNF652 (zinc finger protein 652)
- MRC2 (mannose receptor C-type 2)
- EEA1 (early endosome antigen 1)
- SYNJ1 (synaptojanin 1)
- PRKAR2B (protein kinase cAMP-dependent type II regulatory subunit beta)
- FBN1 (fibrillin 1)
- CALCOCO2 (calcium binding and coiled-coil domain 2)
- LTBP1 (latent transforming growth factor beta binding protein 1)
- BAG2 (BAG cochaperone 2)
- SEMA3C (semaphorin 3C)
- COLEC10 (collectin subfamily member 10)
- SLC1A2 (solute carrier family 1 member 2)
- TTLL1 (TTL family tubulin polyglutamylase complex subunit L1)
- ORM1 (orosomucoid 1)
- SOS1 (SOS Ras/Rac guanine nucleotide exchange factor 1)
- IFT74 (intraflagellar transport 74)
- BIRC2 (baculoviral IAP repeat containing 2)
- CDKL3 (cyclin dependent kinase like 3)
- C1S (complement C1s)
- NAT1 (N-acetyltransferase 1)
- NFE2L1 (NFE2 like bZIP transcription factor 1)
- P4HA2 (prolyl 4-hydroxylase subunit alpha 2)
- RRAGB (Ras related GTP binding B)
- PRRX1 (paired related homeobox 1)
- AMBN (ameloblastin)
- CCPG1 (cell cycle progression 1)
- PHACTR2 (phosphatase and actin regulator 2)
- MAGEH1 (MAGE family member H1)
- FTO (FTO alpha-ketoglutarate dependent dioxygenase)
- GTF2F2 (general transcription factor IIF subunit 2)
- COG5 (component of oligomeric golgi complex 5)
- GCC1 (GRIP and coiled-coil domain containing 1)
- BLVRB (biliverdin reductase B)
- FRZB (frizzled related protein)
- SGCG (sarcoglycan gamma)
- DIO2 (iodothyronine deiodinase 2)
- MBTPS1 (membrane bound transcription factor peptidase, site 1)
- NR2F1 (nuclear receptor subfamily 2 group F member 1)
- ANGPTL2 (angiopoietin like 2)
- TMEM100 (transmembrane protein 100)
- RASL11B (RAS like family 11 member B)
- IER3IP1 (immediate early response 3 interacting protein 1)
- FYCO1 (FYVE and coiled-coil domain autophagy adaptor 1)
- CETN3 (centrin 3)
- SLC7A11 (solute carrier family 7 member 11)
- PPWD1 (peptidylprolyl isomerase domain and WD repeat containing 1)
- GABRA2 (gamma-aminobutyric acid type A receptor subunit alpha2)
- PDSS2 (decaprenyl diphosphate synthase subunit 2)
- TRHDE (thyrotropin releasing hormone degrading enzyme)
- PAMR1 (peptidase domain containing associated with muscle regeneration 1)
- FBXW11 (F-box and WD repeat domain containing 11)
- FBLN5 (fibulin 5)
- CPOX (coproporphyrinogen oxidase)
- KCTD9 (potassium channel tetramerization domain containing 9)

Low expression (473):
CDCA3, DCAF4, RPL41, RPS18, CENPI, RPS29, PEG3, NUDT13, RPS2, WDR62, RPS3, SULT2A1, CPLX2, SLC26A1, PPIA, ADAM22, MERTK, RPL39, RAD51, RPS4X, SIGIRR, RPL23A, EMX2, EEF1A1, RIC3,
PF4, RAD54L, CDK5R2, TTLL5, DCX, RPS7, RPLP1, SEC14L3, RPS15A, RPS27, RPS24, NPPB, AURKB, SLCO4C1, TPT1, HNRNPA1, DAPK2, RNF125, INO80B, KCNG2, RGS7, ALOX15, RPS10, DAZL, CYBA,
FEN1, CHD7, LORICRIN, EML2, RPS8, INSR, VRK1, RPP25, PA2G4, DMTN, RBPJL, SLC30A1, LILRB1, SPAG8, OTUB1, RPL30, CDKL1, PCSK2, RPL3, EIF4EBP2, TCN1, RPL37, SLC29A1, ENTPD2, SMR3A,
DLG3, ALDH1L1, C6, TPM3, VPS52, HAND2, FOXD2, CHD1L, RPS17, HUWE1, F2RL2, RPL10, CTSZ, LILRA3, BUB1B, MYO3A, ATRNL1, MAP7, DBH, GPI, RGR, PPIE, RPS15, MGAT5, RPL12,
RPLP0, SLC25A5, RPS14, ATP1B4, RPS21, IFNA1, RPL5, RPL32, KCNK2, ZNF613, PMF1, RPS13, RPL8, ARHGAP11A, BHMT2, CIDEB, RPL31, CYP39A1, FGF22, WWC1, MIF, CYLC1, PABPC1, LY6H, ASCL2,
HS3ST2, ST8SIA2, MAL, PAK1, PRDM9, MUC4, DLGAP5, ZNF442, DMD, GAPDH, GAST, DHRS9, BLK, CLEC10A, SI, IGLC2, RPS23, NEDD8, CD247, SLCO4A1, HSD11B2, PRM2, HSPB7, EPYC, UBE2C,
RLN1, ADAM7, DIAPH2-AS1, RPS20, HMGB1, EIF4A1, FCER2, PDE6G, NTRK1, NECTIN1, KIAA1614, SOX17, MLNR, AGXT, RPS16, SELL, UNC13A, DCAF11, PDSS1, AHCY, SLITRK5, ADAMTS12, RPL14, RPL9, RPL7,
CCNF, ESPL1, RPLP2, CLN6, NPPC, MYBPC2, ZPBP, FUS, FUT7, PTCH2, NRAP, ZNF219, AURKA, ABCB7, MCM3AP-AS1, NCAPH, IL1R2, ATP5F1E, MAK, RPS3A, TRPM6, SET, CENPM, FGFR4, SPAG11B,
F5, SOX1, ASRGL1, IPO4, OR6A2, GFI1, GARNL3, KLF12, E2F2, MOXD1, CCL23, MTMR8, FGF8, CETP, ZG16, RPS9, CKS1B, PRR11, NTS, RPS25, RPL36AL, LILRA1, SLC13A2, FUT5, IL3,
NDST3, NTSR2, NDUFV1, KIF22, GHSR, RPL35, CALML5, MSI1, LRRC36, CPSF1, MTHFD1, AGR2, OSBP, RPS27A, PCDHB17P, NPBWR2, IGLV6-57, MAGI1, BANF1, DEFA5, IL26, RPL22, RPL35A, NPM1, PGM5,
POU2F3, GFAP, CEP72, ATOH1, DNMT3B, MKI67, ATXN8OS, WARS2, MYH11, DLX6, IFNA21, TPI1, SLC67A1-AS, XAB2, SAMSN1, ZWINT, TFEC, HYAL4, RPL13A, CXXC4, RPS12, RPS5, TRGV5, SCN5A, SPRR2C,
AMPD1, DEF6, MUC16, SYNE2, GABRQ, CCL5, GINS1, MRPL9, HTR7P1, E2F1, GDF10, MYBL2, KIF24, AFF2, ERICH1, PNMT, RPL13, PLK4, HLA-DOA, UCK2, PTER, CENPA, KCNH7, TNNI2, HNRNPK,
SSRP1, RNASE1, APBA2, SLCO5A1, TAAR3P, GDNF, H2AC16, RXFP3, CSF2RB, GAL3ST1, HNRNPC, KIF14, RPL28, H2BC14, EGR4, MYB, TREM1, CYP3A7, RPL10A, SNTG1, KIR2DS3, YBX1, U2SURP, SGCD, LRTOMT,
RASGRP1, GRAP, LDB1, LRRC32, PACRG, SNTG2, SCT, SPMAP2, KCNQ3, CD180, OIP5, GINS4, FABP1, ABCG5, MRPL11, PNPLA4, MAP3K1, KERA, CENPF, ZNRD2, SLC25A3, PATZ1, ASGR2, WNT16, BPNT1,
RACK1, GREB1L, PTGES2, FOXL1, SLC18A3, SERPINB7, RPS11, AANAT, MFAP3L, POU3F1, ADAM28, GUCA1A, YEATS4, MCM4, ADCY8, PLSCR2, FKBP5, TMEM97, PPIF, CDC20, TOX3, LOC51145, PDYN, SLC6A20, MMP19,
CEP55, NCAPG, RBM14, FPGS, CLEC1B, LIMD2, TAAR5, TARS2, SREBF2, MYOT, FOXM1, GRID2, CDC25A, RPS19, CLDN8, RPS6, NOP10, KCNV1, NEB, ANKRD6, NKX2-8, LBR, IRAG2, NAT8, BTBD9,
SLC22A8, GLS2, HSPD1, DNAH9, TRAIP, PPBP, PLK1, PPP1CA, KIF4A, MLXIPL, REN, CLCN1, PLVAP, MYCT1, RPL4, KIF2C, CENPU, NFYC, NOL4, FGFBP1, RAN, HEYL, ASPM, MC3R, CDC25C,
BMP3, ELAVL4, ARAP1, PPP6R3, ADGRB1, HTR1D, OR2H1, ZNF141, FEV, GRK1, FOXC2, CFL1, ZNF257, RPL6, CCNB1, ATF7IP2, PABPC3, LIN7A, MYH13, APOC1, PTMA, PKMYT1, LST1, FZD6, CSH1,
SYNGR4, H3-4, ANP32B, CHRNA4, ACKR5, SUPT16H, RPL27, HELLS, RPL18, CRABP1, PPARG, S100B, TEC, ACYP1, RAI2, PCLAF, POU2F1, CYP4F8, HMGB2, RPL29, TFDP3, IGHV1-69, SINHCAF
